Phenotype: alkaline pH chemotaxis variant
Species: Caenorhabditis elegans
Database: WormBase phenotype annotations
Description: Animals exhibit variations in the characteristic movement towards typically attractive alkaline pH (pH higher than 7) compared to control. However animals tend to avoid very high pH levels (pH11).  pH is a measure of the acidity or basicity of an aqueous solution. In C. elegans animals chemotax toward higher alkaline pH.
Identifier: WBPhenotype:0002171
Parent terms: is a aqueous positive chemotaxis variant

Genes whose perturbation gives this phenotype (7):
- che-1 (C2H2-type domain-containing protein;Transcription factor che-1): (allele) WBPaper00042397; (RNAi) WBPaper00042397
- egl-4 (cGMP-dependent protein kinase;cGMP-dependent protein kinase egl-4): (allele) WBPaper00042397
- gcy-14 (Receptor-type guanylate cyclase gcy-14): (allele) WBPaper00042397; (RNAi) WBPaper00042397
- ncs-1 (Neuronal calcium sensor 1): (allele) WBPaper00042397
- tax-2 (Cyclic nucleotide-binding domain-containing protein): (allele) WBPaper00042397
- tax-4 (Cyclic nucleotide-gated channel): (allele) WBPaper00042397
- tax-6 (Serine/threonine-protein phosphatase 2B catalytic subunit): (allele) WBPaper00042397
